PMC4496176-oncotarget-06-8687-s003.xls-breast Down-Regulated-00534 Glycosaminoglycan Biosynthesis - Heparan Sulfate 26
Homo sapiens, Enrichr library Rummagene signatures

Study: PMC4496176
Set type: gene sets mined from supplementary tables of open-access papers
Resource: https://rummagene.com/

Labelled down (16):
- EGR3 (early growth response 3)
- FOXO4 (forkhead box O4)
- SMAD4 (SMAD family member 4)
- TBP (TATA-box binding protein)
- IKZF1 (IKAROS family zinc finger 1)
- STAT5A (signal transducer and activator of transcription 5A)
- NFE2L1 (NFE2 like bZIP transcription factor 1)
- ATF6 (activating transcription factor 6)
- CCDC6 (coiled-coil domain containing 6)
- POU5F1 (POU class 5 homeobox 1)
- PPARA (peroxisome proliferator activated receptor alpha)
- HNF4A (hepatocyte nuclear factor 4 alpha)
- LHX3 (LIM homeobox 3)
- ETV4 (ETS variant transcription factor 4)
- RFX1 (regulatory factor X1)
- POU5F1B (POU class 5 homeobox 1B)
